# GABA-gated chloride ion channel activity

Organism: Homo sapiens
Source: Harmonizome dataset GO Molecular Function Annotations 2025
Set type: molecular function
Association: gene-molecular function associations from curated gene annotations
Measurement: association by literature curation

Catalysis of the transmembrane transfer of a chloride ion by a channel that opens when GABA has been bound by the channel complex or one of its constituent parts. (Gene Ontology, GO_0022851)

Genes (18):
GABRA1, GABRA2, GABRA3, GABRA4, GABRA5, GABRA6, GABRB1, GABRB2, GABRB3, GABRE, GABRG1, GABRG2, GABRG3, GABRP, GABRQ, GABRR1, GABRR2, GABRR3

Link: http://amigo.geneontology.org/amigo/term/GO:0022851
